Organism: Bos taurus
Source: Gene Ontology annotations
Aspect: biological process
Evidence codes: IBA biological aspect of ancestor

Genes annotated directly (2):
- GNPDA1 (glucosamine-6-phosphate deaminase 1): involved in, IBA
- GNPDA2 (glucosamine-6-phosphate deaminase 2): involved in, IBA

GO term: D-glucosamine catabolic process
The chemical reactions and pathways resulting in the breakdown of glucosamine (2-amino-2-deoxyglucopyranose), an aminodeoxysugar that occurs in combined form in chitin.
Identifier: GO:0006043
Synonyms: chitosamine catabolic process; chitosamine catabolism; glucosamine breakdown; glucosamine catabolic process; glucosamine catabolism; glucosamine degradation
Parent terms: is a D-glucosamine metabolic process; is a glucosamine-containing compound catabolic process
